Organism: Homo sapiens
Source: miEAA, GO Annotations indirect mature

microRNAs (33):
hsa-miR-106b-3p hsa-miR-1207-5p hsa-miR-1273h-5p hsa-miR-149-3p hsa-miR-1909-3p hsa-miR-193b-3p hsa-miR-197-3p hsa-miR-30b-3p hsa-miR-3689a-3p hsa-miR-3689b-3p hsa-miR-3689c hsa-miR-377-5p hsa-miR-4525 hsa-miR-4716-3p hsa-miR-4728-5p hsa-miR-4736 hsa-miR-4763-3p hsa-miR-5010-5p hsa-miR-6086 hsa-miR-6132 hsa-miR-615-3p hsa-miR-6722-3p hsa-miR-6779-5p hsa-miR-6780a-5p hsa-miR-6785-5p
hsa-miR-6794-5p hsa-miR-6798-5p hsa-miR-6799-5p hsa-miR-6836-5p hsa-miR-6871-5p hsa-miR-6883-5p hsa-miR-7106-5p hsa-miR-7150

microRNA set: 2-(3-amino-3-carboxypropyl)histidine synthase activity (GO:0090560)
